Mammarenavirus machupoense: curated Gene Ontology annotations
Source: UniProt-GOA
Evidence codes: IPI physical interaction; ISS sequence or structural similarity

protein binding (molecular function, GO:0005515)
- Z (RING finger protein Z): enables, IPI with UniProtKB:Q6IUF8 PMID:22106304; enables, IPI with UniProtKB:O95786 PMID:20007272
- L (RNA-directed RNA polymerase L): enables, IPI with UniProtKB:Q6UY77 PMID:22106304

RNA-templated viral transcription (biological process, GO:0039696)
- N (Nucleoprotein): involved in, ISS
- L: involved in, ISS

negative stranded viral RNA replication (biological process, GO:0039689)
- N: involved in, ISS
- L: involved in, ISS
